Immunogenic cell death suppressors, FerrDb: gene and evidence
Organism: Homo sapiens
Each line gives the evidence, then the gene.

Inhibition of miR-21 triggers ICD via activation of tumor suppressor genes in PD-L1high cancer cells [MIR21 inhibits Immunogenic-cell-death; validated; PMID 38994018] -> MIR21
NUAK1 inhibition elicits immunogenic death of tumor cells [NUAK1 inhibits Immunogenic-cell-death; validated; PMID 39824180] -> NUAK1
PLK1 Inhibition Induces Immunogenic Cell Death and Enhances Immunity against NSCLC [PLK1 inhibits Immunogenic-cell-death; validated; PMID 34522178] -> PLK1
These results indicate that EPHB4 inhibition induces cell death consistent with ICD [EPHB4 inhibits Immunogenic-cell-death; validated; PMID 31641103] -> EPHB4
In vitro experiments reveal that CDK2 inhibition promotes immunogenic cell death [CDK2 inhibits Immunogenic-cell-death; validated; PMID 40557162] -> CDK2
Prepared MW-Immunosensitizers Precisely Release NO to Downregulate HIF-1α Expression and Enhance Immunogenic Cell Death [HIF1A inhibits Immunogenic-cell-death; validated; PMID 38037766] We propose that inhibition HIF-1α elicits Gem-induced immune response and eliminates PDAC cells by inducing ICD [HIF1A inhibits Immunogenic-cell-death; validated; PMID 25544770] -> HIF1A
Blockage of the IDO1 pathway by charge-switchable nanoparticles amplifies immunogenic cell death for enhanced cancer immunotherapy [IDO1 inhibits Immunogenic-cell-death; deduced; PMID 35843594] -> IDO1
Bio-responsive Au-miR-183 inhibitor enhances immunotherapy in hepatocellular carcinoma by inducing immunogenic cell death [MIR183 inhibits Immunogenic-cell-death; deduced; PMID 38428529] -> MIR183
In vitro and in vivo studies demonstrated that TNFAIP2 knockdown increased the surface exposure of calreticulin (CALR), heat shock protein 70 kDa (HSP70), and heat shock protein 90 kDa (HSP90) in GBM cell lines, thereby inducing immunogenic cell death (ICD) [TNFAIP2 inhibits Immunogenic-cell-death; validated; PMID 37819535] -> TNFAIP2
Collectively, our study confirmed that MTIF2 impair drug-induced immunogenic cell death in hepatocellular carcinoma cells [MTIF2 inhibits Immunogenic-cell-death; validated; PMID 33129983] -> MTIF2
Moreover, ICD markers induced in prostate cancer cells upon NDV/FMW infection, were enhanced by either treatment with a STAT3 (signal transducer and activator of transcription 3) inhibitor or shRNA‐mediated knockdown of STAT3 [STAT3 inhibits Immunogenic-cell-death; deduced; PMID 32100392] In conclusion, we report that suppression of STAT3 activity significantly enhances the efficacy of DOX in induction of ICD in B16F10 and CT26 cancer cells [STAT3 inhibits Immunogenic-cell-death; validated; PMID 31942696] STAT3 inhibits ICD via directly regulating glycolysis in HCC cells [STAT3 inhibits Immunogenic-cell-death; validated; PMID 35665592] -> STAT3
Smad7 is a negative regulator of immunogenic cell death in colorectal cancer [SMAD7 inhibits Immunogenic-cell-death; validated; PMID 40213961] -> SMAD7
Inhibiting GPX2 triggers ERS and promotes ICD in HCC cells [GPX2 inhibits Immunogenic-cell-death; validated; PMID 40251668] -> GPX2
CDK12/13 inhibition promotes immunogenic cell death (ICD) in breast cancer [CDK12 inhibits Immunogenic-cell-death; validated; PMID 32941949] -> CDK12
CDK12/13 inhibition promotes immunogenic cell death (ICD) in breast cancer [CDK13 inhibits Immunogenic-cell-death; validated; PMID 32941949] -> CDK13
We found that YAP1 inhibition induced ICD and increased the levels of antigen presentation machinery, effectively causing the activation of T cells [YAP1 inhibits Immunogenic-cell-death; validated; PMID 36608830] -> YAP1
PI3Kα inhibitor GNE-493 triggers antitumor immunity in murine lung cancer by inducing immunogenic cell death and activating T cells [PIK3CA inhibits Immunogenic-cell-death; validated; PMID 38442576] -> PIK3CA
Specific ALK inhibition causes immunogenic cell death [ALK inhibits Immunogenic-cell-death; validated; PMID 34272360] -> ALK
COPZ1 silencing induces immunogenic cell death, dendritic and T cell activation [COPZ1 inhibits Immunogenic-cell-death; validated; PMID 32061953] -> COPZ1
The HDAC inhibitor HFY-4A improves TUSC2 transcription to induce immunogenic cell death in breast cancer [HDAC1 inhibits Immunogenic-cell-death; validated; PMID 37742871] -> HDAC1
In the present study, we demonstrated that the pharmacological inhibition of PLD1 could modulate the immune microenvironment within tumors by inducing ICD, thereby promoting T-cell-based antitumor immune priming [PLD1 inhibits Immunogenic-cell-death; validated; PMID 36131027] -> PLD1
Inhibition of NOTCH1 either with shRNA or with pharmacological inhibitor DAPT remarkably increased the cell surface expression of CALR, which is the known ICD marker serving as an “eat-me” signal for facilitating the uptake of tumor-associated antigens by APCs [NOTCH1 inhibits Immunogenic-cell-death; validated; PMID 40420289] -> NOTCH1
We highlighted a modulation of the unfolded protein response and the induction of immunogenic cell death triggered by the RP11-350G8.5 knockout, via RNA sequencing and molecular studies [IL6R-AS1 inhibits Immunogenic-cell-death; validated; PMID 39158066] -> IL6R-AS1
Ablation of ERO1A induces lethal endoplasmic reticulum stress responses and immunogenic cell death to activate anti-tumor immunity [ERO1A inhibits Immunogenic-cell-death; validated; PMID 37769655] -> ERO1A
Overall, these data suggest that inhibition of TACC3 in combination with T-DM1 induces ICD markers and leads to ex vivo DC maturation and T-cell activation in the EMT6.huHER2 murine mammary tumor model [TACC3 inhibits Immunogenic-cell-death; validated; PMID 38319231] We further identified TACC3 as a novel resistance mediator whose inhibition restores the induction of ICD hallmarks and increases the infiltration of cytotoxic effector T cells into tumors [TACC3 inhibits Immunogenic-cell-death; validated; PMID 37745348] -> TACC3
